# mitotic spindle pole body insertion into the nuclear envelope

Organism: Nakaseomyces glabratus CBS 138
Source: Gene Ontology annotations
Aspect: biological process
Evidence codes: IEA electronic annotation

A process in which the duplicated mitotic spindle pole body is inserted into a fenestra which opens in the nuclear envelope in early mitosis, and is subsequently tethered to the membrane.

Genes annotated directly (2):
- CAGL0G03773g: acts upstream of or within, IEA
- CAGL0G07359g: acts upstream of or within, IEA

Identifier: GO:0140480
Synonyms: establishment of spindle pole body localisation in nuclear envelope; establishment of spindle pole body localization in nuclear envelope; establishment of spindle pole body localization to nuclear envelope
Parent terms: is a mitotic spindle pole body localization
